abdominal 2 ventral multidendritic neuron v'td1
Drosophila melanogaster, Alliance of Genome Resources curated wild-type expression

Any larval abdominal ventral multidendritic neuron v'td1 (FBbt:00002573) that has its soma located in some larval abdominal segment 2 (FBbt:00001749).

Identifier: FBbt:00002575
Parent terms: is a larval abdominal 2 neuron; is a larval abdominal ventral multidendritic neuron v'td1

Genes expressed here (2):
- Ir76b (Ionotropic receptor 76b): (third instar larval stage, in situ reporter) PMID:29367405
- pdm3 (pou domain motif 3): (third instar larval stage, in situ reporter) PMID:29367405; (third instar larval stage, immunohistochemistry) PMID:29367405
